# TG(18:1(9Z)/22:5(7Z,10Z,13Z,16Z,19Z)/22:4(7Z,10Z,13Z,16Z))

Organism: Homo sapiens
Source: Harmonizome dataset HMDB Metabolites of Enzymes
Set type: metabolite
Association: protein-metabolite associations by manual literature curation
Measurement: association by literature curation

Genes (34):
- LPL (lipoprotein lipase)
- APOC3 (apolipoprotein C3)
- MOGAT3 (monoacylglycerol O-acyltransferase 3)
- APOB (apolipoprotein B)
- CPT1A (carnitine palmitoyltransferase 1A)
- PNLIPRP1 (pancreatic lipase related protein 1)
- PNPLA4 (patatin like domain 4, phospholipase and triacylglycerol lipase)
- PNLIPRP2 (pancreatic lipase related protein 2 (gene/pseudogene))
- LIPA (lipase A, lysosomal acid type)
- LIPC (lipase C, hepatic type)
- DGAT2 (diacylglycerol O-acyltransferase 2)
- LIPF (lipase F, gastric type)
- APOE (apolipoprotein E)
- PNLIP (pancreatic lipase)
- MTTP (microsomal triglyceride transfer protein)
- CPT2 (carnitine palmitoyltransferase 2)
- LIPG (lipase G, endothelial type)
- PNPLA3 (patatin like domain 3, 1-acylglycerol-3-phosphate O-acyltransferase)
- DGAT1 (diacylglycerol O-acyltransferase 1)
- SLC27A1 (solute carrier family 27 member 1)
- MGLL (monoglyceride lipase)
- CPT1B (carnitine palmitoyltransferase 1B)
- CEL (carboxyl ester lipase)
- APOA4 (apolipoprotein A4)
- CETP (cholesteryl ester transfer protein)
- P4HB (prolyl 4-hydroxylase subunit beta)
- PLB1 (phospholipase B1)
- APOA5 (apolipoprotein A5)
- LIPE (lipase E, hormone sensitive type)
- MOGAT1 (monoacylglycerol O-acyltransferase 1)
- APOA1 (apolipoprotein A1)
- CD36 (CD36 molecule (CD36 blood group))
- CES1 (carboxylesterase 1)
- MOGAT2 (monoacylglycerol O-acyltransferase 2)

Link: http://www.hmdb.ca/metabolites/HMDB50252
